# increased susceptibility to induced arthritis

Organism: Mus musculus
Source: Mouse Genome Informatics, Mammalian Phenotype annotations of single-gene genotypes

more likely to be stricken with changes in the synovial membranes and thickening of articular structures, widespread degeneration of the collagen fibers in connective tissues, and by atrophy and rarefaction of bony structures that are induced by inflammatory responses caused by chemical or mechanical agents

Genes whose perturbation gives this phenotype (35):
- Mir140 (microRNA 140): Mir140<tm1.1Asah>/Mir140<tm1.1Asah> PMID:20466812
- Edil3 (EGF-like repeats and discoidin I-like domains 3): Edil3<Tg(lacZ)1Tq>/Edil3<Tg(lacZ)1Tq> PMID:27505251
- Ifngr1 (interferon gamma receptor 1): Ifngr1<tm1Agt>/Ifngr1<tm1Agt> PMID:9164973
- Il6st (interleukin 6 signal transducer): Il6st<tm1Ern>/Il6st<tm1Ern> PMID:19109195
- Pparg (peroxisome proliferator activated receptor gamma): Pparg<tm1Tka>/Pparg<+> PMID:10549291
- Dusp1 (dual specificity phosphatase 1): Dusp1<tm1Lex>/Dusp1<tm1Lex> PMID:16424221
- Fpr2 (formyl peptide receptor 2): Fpr2<tm1Rjf>/Fpr2<tm1Rjf> PMID:20107188
- Igh-J (immunoglobulin heavy chain, joining region): Igh-J<tm1(CB20)Riho>/Igh-J<tm1(CB20)Riho> PMID:21940677; Igh-J<tm1(CB20)Riho>/Igh-J<+> PMID:21940677
- Cd274 (CD274 antigen): Cd274<tm1Lpc>/Cd274<tm1Lpc> PMID:21061440
- Il1r1 (interleukin 1 receptor, type I): Il1r1<tm1Imx>/Il1r1<tm1Imx> PMID:11994477; Il1r1<em1Qizh>/Il1r1<em1Qizh> PMID:37315560
- Ffar2 (free fatty acid receptor 2): Ffar2<tm1Dgen>/Ffar2<tm1Dgen> PMID:19865172
- Tmem178 (transmembrane protein 178): Tmem178<tm1Lex>/Tmem178<tm1Lex> PMID:26644563
- Cd59a (CD59a antigen): Cd59a<tm1Bpm>/Cd59a<tm1Bpm> PMID:15457473
- Ash1l (ASH1 like histone lysine methyltransferase): Ash1l<Tn(pb-Act-RFP)1.AF0-180T25Zhu>/Ash1l<Tn(pb-Act-RFP)1.AF0-180T25Zhu> PMID:24012418
- Cd200 (CD200 molecule): Cd200<tm1Jods>/Cd200<tm1Jods> PMID:11099416
- Sod3 (superoxide dismutase 3, extracellular): Sod3<tm1Mrkl>/Sod3<tm1Mrkl> PMID:15529385
- Il1r2 (interleukin 1 receptor, type II): Il1r2<tm1Yiw>/Il1r2<tm1Yiw> PMID:25725107
- Zap70 (zeta-chain (TCR) associated protein kinase): Zap70<m1Saka>/Zap70<m1Saka> PMID:19841086
- Pecam1 (platelet/endothelial cell adhesion molecule 1): Pecam1<tm1Mak>/Pecam1<tm1Mak> PMID:14613294; Pecam1<tm1Mak>/Pecam1<+> PMID:14613294
- Tnfsf10 (tumor necrosis factor (ligand) superfamily, member 10): Tnfsf10<tm1Mjs>/Tnfsf10<tm1Mjs> PMID:12577054
- Cytl1 (cytokine-like 1): Cytl1<tm1Chun>/Cytl1<tm1Chun> PMID:21652695
- Nudt7 (nudix hydrolase 7): Nudt7<em1Ejj>/Nudt7<em1Ejj> PMID:30143643
- Cd44 (CD44 antigen): Cd44<tm1Mak>/Cd44<tm1Mak> PMID:15596723
- Tlr4 (toll-like receptor 4): Tlr4<Lps-d>/Tlr4<Lps-d> PMID:15684036
- Ighm (immunoglobulin heavy constant mu): Ighm<tm1Cgn>/Ighm<tm1Cgn> PMID:20111715
- Socs3 (suppressor of cytokine signaling 3): Socs3<tm1Robb>/Socs3<tm1Robb> PMID:17510322
- Lrp3 (low density lipoprotein receptor-related protein 3): Lrp3<em1Cya>/Lrp3<em1Cya> PMID:36414669
- Pglyrp1 (peptidoglycan recognition protein 1): Pglyrp1<tm1Rdz>/Pglyrp1<tm1Rdz> PMID:19218085
- C1qtnf6 (C1q and tumor necrosis factor related protein 6): C1qtnf6<tm1Yiw>/C1qtnf6<tm1Yiw> PMID:26404464
- Lgals9 (lectin, galactose binding, soluble 9): Lgals9<tm1Glp>/Lgals9<tm1Glp> PMID:18282810
- Selp (selectin, platelet): Selp<tm1Bay>/Selp<tm1Bay> PMID:10453030
- Clec4a2 (C-type lectin domain family 4, member a2): Clec4a2<tm1Yiw>/Clec4a2<tm1Yiw> PMID:18204462
- Fcgr2b (Fc receptor, IgG, low affinity IIb): Fcgr2b<tm1Ttk>/Fcgr2b<tm1Ttk> PMID:12528127; Fcgr2b<tm1Kgcs>/Fcgr2b<+> PMID:23109709
- C1qtnf3 (C1q and tumor necrosis factor related protein 3): C1qtnf3<tm1Yiw>/C1qtnf3<tm1Yiw> PMID:24269820
- Il27ra (interleukin 27 receptor, alpha): Il27ra<tm1Mak>/Il27ra<tm1Mak> PMID:19620301

Identifier: MP:0003724
Synonyms: decreased resistance to induced arthritis
Parent terms: is a autoimmune arthritis; is a increased susceptibility to autoimmune disorder
